# tRNA metabolic process

Organism: Escherichia coli K-12
Source: Gene Ontology annotations
Aspect: biological process
Evidence codes: IBA biological aspect of ancestor; IMP mutant phenotype

The chemical reactions and pathways involving tRNA, transfer RNA, a class of relatively small RNA molecules responsible for mediating the insertion of amino acids into the sequence of nascent polypeptide chains during protein synthesis. Transfer RNA is characterized by the presence of many unusual minor bases, the function of which has not been completely established.

Genes annotated directly (2):
- dtd (D-aminoacyl-tRNA deacylase): involved in, IMP PMID:10383414; IBA
- truC (tRNA pseudouridine(65) synthase): acts upstream of or within, IMP PMID:11720289

Further genes annotated to more specific terms (102):
alaS, argS, asnS, aspS, cca, cmoA, cmoB, cmoM, csdE, cysS, dusA, dusB, dusC, epmA, fmt, folE, glnS, gltX, gluQ, glyQ, glyS, hfq, hisS, ileS, iscS,
kptA, leuS, lysS, lysU, metG, miaA, miaB, mnmA, mnmC, mnmE, mnmG, pcnB, pheS, pheT, proS, queA, queC, queD, queE, queF, queG, rbn, rimO, rlmN, rluA,
rluF, rnb, rnd, rne, rnpA, rnt, rph, selA, selD, selU, serS, tadA, tapT, tcdA, tgt, thiI, thrS, tilS, tmcA, trhO, trhP, trmA, trmB, trmD, trmH,
trmJ, trmL, trmO, trpS, truA, truB, truD, tsaB, tsaC, tsaD, tsaE, ttcA, tusA, tusB, tusC, tusD, tusE, tyrS, valS, ybaK, yeaK, yfhL, yfiC, yfjP, ygfZ,
yjtD, ykfA

Identifier: GO:0006399
Synonyms: tRNA metabolism
Parent terms: is a RNA metabolic process
Child terms with annotated genes: tRNA processing (76); tRNA decay (2); tRNA aminoacylation (25); aminoacyl-tRNA metabolism involved in translational fidelity (9)
